GO term: negative regulation of heterotypic cell-cell adhesion
Species: Macaca mulatta
Database: Gene Ontology annotations
Description: Any process that stops, prevents, or reduces the frequency, rate, or extent of heterotypic cell-cell adhesion.
Identifier: GO:0034115
Parent terms: is a negative regulation of cell-cell adhesion; is a regulation of heterotypic cell-cell adhesion; is a regulation of cell-cell adhesion involved in gastrulation
Regulates: negatively regulates heterotypic cell-cell adhesion
Aspect: biological process
Evidence codes: IBA biological aspect of ancestor; IEA electronic annotation; ISS sequence or structural similarity

Genes annotated directly (2):
- MYADM (myeloid associated differentiation marker): involved in, IBA; IEA
- ADIPOQ (adiponectin, C1Q and collagen domain containing): involved in, IEA; ISS

Genes annotated directly: involved in, IEA (6):
WNK1, KLF4, MAPK7, IL1RN, APOA1, IL10
